# mesothoracic unguis

Organism: Drosophila melanogaster
Source: FlyBase phenotype annotations (phenotypic class, or the anatomical structure affected)

Claw at the distal end of the mesothoracic pretarsus of the mesothoracic leg.

Genes whose perturbation gives this phenotype (1):
- lz (lozenge): lz<n>; lz<B>; lz<ex>; 2 more

Identifier: FBbt:00004704
Synonyms: T2 claw
Parent terms: is a unguis; part of mesothoracic pretarsus
